Organism: Rattus norvegicus
Source: Rat Genome Database disease ontology annotations
Evidence codes: ISO sequence orthology; ISS sequence or structural similarity

Genes annotated directly (17):
- Adck2 (aarF domain containing kinase 2): ISS from MouseDO
- Camkmt (calmodulin-lysine N-methyltransferase): ISO from CTD PMID:26247364
- Cox10 (cytochrome c oxidase assembly factor heme A:farnesyltransferase COX10): ISS from MouseDO
- Dna2 (DNA replication helicase/nuclease 2): ISO PMID:23352259
- Eya1 (EYA transcriptional coactivator and phosphatase 1): ISO PMID:23107834
- Fdx2 (ferredoxin 2): ISO from CTD
- Il1a (interleukin 1 alpha): ISO from CTD PMID:7979221
- Il1b (interleukin 1 beta): ISO from CTD PMID:7979221
- Il6 (interleukin 6): ISO from CTD PMID:7979221
- Lars2: ISO from ClinVar PMID:25741868
- Msto1: ISO from ClinVar PMID:25741868
- Pus1 (pseudouridine synthase 1): ISO from ClinVar PMID:25741868
- Rrm2b (ribonucleotide reductase regulatory TP53 inducible subunit M2B): ISO from CTD PMID:17486094
- Slc25a4 (solute carrier family 25 member 4): ISO PMID:16155110
- Tk2 (thymidine kinase 2): ISO from ClinVar PMID:25741868
- Tnf (tumor necrosis factor): ISO from CTD PMID:7979221
- Vdac1 (voltage-dependent anion channel 1): ISO from CTD PMID:8726225

Further genes annotated to more specific terms (59):
Aifm1, Aqp4, Chchd10, Coa5, Coa6, Coq7, Cox15, Dcc, Dguok, Dnm1l, Echs1, Fbn2, Fbxl4, Foxred1, Gfer, Mff, Mgme1, mt-Atp6, mt-Co1, mt-Co2, mt-Co3, mt-Cytb, mt-Nd1, mt-Nd3, mt-Nd4,
mt-Nd5, mt-Nd6, Mtfmt, Mtrfr, Ncaph2, Ndufs1, Ndufs2, Ndufv2, Opa1, Pms2, Pnpla8, Polg, Polg2, Polrmt, Ppargc1a, Rcbtb2, Rnaseh1, Robo3, Rrm1, Ryr1, Slirp, Sod1, Sod2, Sucla2, Tfam,
Th, Timm50, Tmem70, Top3a, Trmu, Tsfm, Twnk, Tymp, Yars2

Disease: mitochondrial myopathy
A myopathy that is characterized by mitochondrial dysfunction.
Identifier: DOID:699
Synonyms: Luft's disease; Luft disease; megaconial myopathies; Megaconial Myopathy; Mitochondrial Myopathies; Pleoconial Myopathies
Parent terms: is a myopathy; is a Mitochondrial Cytopathy
Child terms with annotated genes: episodic mitochondrial myopathy with optic atrophy and reversible leukoencephalopathy (1); mitochondrial myopathy and ataxia (1); myopathy, lactic acidosis, and sideroblastic anemia (3); mitochondrial DNA depletion syndrome 11 (1); mitochondrial DNA depletion syndrome 12a (1); mitochondrial DNA depletion syndrome 12b (1); mitochondrial DNA depletion syndrome 14 (1); mitochondrial DNA depletion syndrome 15 (1); isolated mitochondrial myopathy (1); NARP syndrome (1); combined oxidative phosphorylation deficiency 3 (1); chronic progressive external ophthalmoplegia (20); mitochondrial encephalomyopathy (42); Mitochondrial Myopathy with Lactic Acidosis (1); Mitochondrial DNA Depletion Syndrome, Hepatocerebral Form, Autosomal Recessive (1); Mitochondrial Myopathy, Lethal Infantile (1); Mitochondrial Progressive Myopathy with Congenital Cataract, Hearing Loss, and Developmental Delay (2); Mitochondrial Myopathy, Infantile, Transient (2)
